organelle localization by membrane tethering
Bos taurus, Gene Ontology annotations

The process by which an organelle membrane interacts with another membrane via molecular tethers that physically bridge the two membranes and attach them to each other.

Identifier: GO:0140056
Parent terms: is a membrane docking; is a organelle localization
Child terms with annotated genes: autophagosome membrane docking (5)
Aspect: biological process
Evidence codes: IEA electronic annotation

Genes annotated directly (1):
- PDZD8 (PDZ domain containing 8): involved in, IEA

Further genes annotated to more specific terms (5):
- ATG14 (autophagy related 14)
- SNAP29 (synaptosome associated protein 29)
- VMP1 (vacuole membrane protein 1)
- STX17 (syntaxin 17)
- VAMP8 (vesicle associated membrane protein 8)
